Organism: Homo sapiens
Source: ChEA3 tissue library, skin
Content: genes co-expressed with the factor in samples of this tissue

Co-expressed genes (300):
DDX21, LRPPRC, RBM27, SERBP1, PLS1, IPO7, RPRD1A, NAA50, POLR1B, NUP205, XPO1, AGPS, OPA1, SELENOI, ABCE1, AGPAT5, NDC1, AHCTF1, HSPD1, UBA2, SRPK1, CSE1L, PDS5A, TFAM, SRSF1,
HAUS6, GEMIN5, TOMM20, ETF1, AZIN1, XPO4, TOMM70, ANAPC1, UTP18, G3BP1, RBBP8, SPCS3, HSPA4, HEATR1, HNRNPK, DSCC1, GPD2, GLO1, RBM12, EXOC5, FAR1, ARHGAP19, U2SURP, NUCKS1, LARP4,
EIF1AX, TCP1, PDSS1, TXLNG, YWHAG, TNPO1, SYNCRIP, UCHL5, INTS8, NCKAP1, NUFIP2, WDR75, C1QBP, NPM1, ARPP19, CCT6A, PTPN11, CCT2, LARS1, RFC3, RNF138, CAND1, NRAS, HNRNPU, MRPL3,
UBE3C, ELP1, TOPBP1, DDX18, FAM91A1, WAPL, WDR36, CEBPZ, MTPN, IPO11, LYPLA1, NSUN2, DHX15, RAD18, RP11-564D11.3, PTBP3, G3BP2, MARS2, DARS2, ENOPH1, CENPH, NUDT21, LMBR1, CSDE1, OR2C3,
UBQLN1, DEPDC1B, MRPS30, API5, IARS2, GNPNAT1, HMMR, CANX, STT3B, CCT4, UBE2E1, NUP153, HSPA9, RFWD3, RRP1B, RUMY2, DHX9, ATP13A3, RLIM, CHUK, RP5-862P8.2, PAICS, ITGA6, USP10, FBXO28,
NCAPG2, ZNF29P, JPT2, MCMBP, MTREX, FAM199X, ANP32A, NUCLEOLIN, MIS12, MIB1, DSG2, SINHCAF, ECPAS, UHMK1, ARB2BP, CYCS, XPR1, CBX3, NET1, FMNL2, LIN9, XPOT, TRUB1, NUS1, EIF3A,
STK26, RTTN, PAWR, TASOR2, CDC25A, HSD17B12, HOMER1, OTUD4, PTGES3, CAPRIN1, NUP133, VWA8, KIF5B, PPP1CC, CDCA7, CYRIB, WDR43, DLAT, XPO5, RUMY4, NOLC1, POLA1, BMAL2, HNRNPC, PPP4R3B,
YME1L1, SLC6A15, NUP155, MET, AK2, NUP160, PAX9, ZDHHC20, ACSL4, CTD-2550O8.5, USP7, NCAPD3, TSR1, URB2, KLHL15, MTMR2, KRR1, UBE2K, LEMD3, VRK1, JPH1, TAF4B, DTL, TM9SF3, GALNT3,
PPP3R1, AGFG1, ARL5B, GUF1, DNM1L, SLC35F2, ERI2, GMPS, ATR, ZNF887P, HS2ST1, OLA1, CD2AP, FAM169A, NLRP3P1, NEMP1, SMCHD1, ALG10, CCNA2, WDR3, SLC25A24, URI1, ERLIN2, DCLRE1A, RP11-250H24.2,
CLTC, EIF4G2, GINS1, FUBP1, NCBP1, GSPT1, CFAP97, PPP4R2, KBTBD8, TOP1, YES1, MCL1, MRPL19, NUDCD1, PLS3, RUVBL1, PHF6, PREP, NUP58, TMPO, XRCC5, MASTL, LRRC8C, RCC1, RB1,
CPOX, DENND6A, TEX10, TRAP1, KIF2A, ZBTB45P2, CMTM4, PANK3, ADAM17, PA2G4, MAN2A1, POLR3G, IPO5, SLC25A36, ACTR2, HSP90AB1, ORC2, HDAC2, PRKDC, CNOT1, CCT8, METAP1, RC3H2, CASP3, BTBD1,
SLC25A13, DCUN1D5, NRIP1, MCCC2, SLC4A7, CRKL, NKRF, ERCC6L, TCEA1, PLK4, USP9X, FANCI, TPM3, MAPK6, HSPA8, SLC45A3, MEX3C, ATL2, RP11-562I5.1, DEK, PKP2, SLC38A1, ZW10, ACACA, BNC1

Transcription factor: PRMT3 (protein arginine methyltransferase 3)
